Organism: Mus musculus
Source: Mouse Genome Informatics, Mammalian Phenotype annotations of single-gene genotypes

Genes whose perturbation gives this phenotype (9):
- Rspo1 (R-spondin 1): Rspo1<tm1.1Ktom>/Rspo1<tm1.1Ktom> PMID:18250097; Rspo1<tm1Mcch>/Rspo1<tm1Mcch> PMID:18250098
- Brip1 (BRCA1 interacting protein C-terminal helicase 1): Brip1<Gt(RRI409)Byg>/Brip1<Gt(RRI409)Byg> PMID:26637282
- Mks1 (MKS transition zone complex subunit 1): Mks1<krc>/Mks1<krc> PMID:19776033
- Cpeb1 (cytoplasmic polyadenylation element binding protein 1): Cpeb1<tm1Rcht>/Cpeb1<tm1Rcht> PMID:11702780
- Smpd3 (sphingomyelin phosphodiesterase 3, neutral): Smpd3<tm1Wst>/Smpd3<tm1Wst> PMID:15764706
- Gas2 (growth arrest specific 2): Gas2<tm1(GFP/cre/ERT2)Pzg>/Gas2<tm1(GFP/cre/ERT2)Pzg> PMID:27734842
- Bmi1 (Bmi1 proto-oncogene, polycomb ring finger): Bmi1<tm1Brn>/Bmi1<tm1Brn> PMID:30906217
- Psmc3ip (proteasome (prosome, macropain) 26S subunit, ATPase 3, interacting protein): Psmc3ip<tm1Rdco>/Psmc3ip<tm1Rdco> PMID:14667414
- Tmprss6 (transmembrane serine protease 6): Tmprss6<tm1Otin>/Tmprss6<tm1Otin> PMID:18523150

Phenotype: abnormal ovary development
abnormal morphogenesis of the ovarian follicle for the production of female germ cells or the endocrine cells for the production of estrogen and progesterone
Identifier: MP:0003582
Parent terms: is a abnormal ovary morphology; is a abnormal reproductive system development
